Tumor-associated calcium signal transducer 1 (EPCAM)
Therapeutic Target Database, clinical trial target

Gene: EPCAM
Synonyms: hEGP314; TROP1; TACSTD1; Major gastrointestinal tumor-associated protein GA733-2; MIC18; M4S1; M1S2; KSA; KS 1/4 antigen; Gastrointestinal carcinoma antigen GA733; GA733-2; Epithelial glycoprotein 314; Epithelial glycoprotein; Epithelial cell surface antigen; Epithelial cell adhesion molecule; Ep-CAM; EGP314; EGP; Cell surface glycoprotein Trop-1; CD326; Adenocarcinoma-associated antigen
Function: Plays a role in embryonic stem cells proliferation and differentiation. Up-regulates the expression of FABP5, MYC and cyclins A and E. May act as a physical homophilic interaction molecule between intestinal epithelial cells (IECs) and intraepithelial lymphocytes (IELs) at the mucosal epithelium for providing immunological barrier as a first line of defense against mucosal infection.

Drugs by highest clinical status
Phase 3: Vicineum
Phase 2/3: VB4-845
Phase 1/2: CAR-T Cells targeting EpCAM (car-t-cell-therapy)
Phase 1: CAR-T cells targeting EpCAM (car-t-cell-therapy); CAR-T cells recognizing EpCAM (car-t-cell-therapy); ING-1; Citatuzumab bogatox; A-337; MT-110
Clinical trial: EPCAM-targeted CAR-T cells (car-t-cell-therapy)
Discontinued in Phase 2: IGN-101
